GO term: CTP catabolic process
Species: Sus scrofa
Database: Gene Ontology annotations
Description: The chemical reactions and pathways resulting in the breakdown of CTP, cytidine 5'-triphosphate.
Identifier: GO:0006254
Synonyms: CTP breakdown; CTP catabolism; CTP degradation; CTP hydrolysis
Parent terms: is a nucleoside triphosphate catabolic process; is a pyrimidine ribonucleoside triphosphate catabolic process; is a pyrimidine ribonucleotide catabolic process; is a CTP metabolic process
Aspect: biological process
Evidence codes: IEA electronic annotation

Genes annotated directly (1):
- ENTPD7 (ectonucleoside triphosphate diphosphohydrolase 7): involved in, IEA
